# retinitis pigmentosa 44

Organism: Danio rerio
Source: Alliance of Genome Resources disease annotations
Evidence codes: IEA electronic annotation

A retinitis pigmentosa that has material basis in mutation in the RGR gene on chromosome 10q23.

Associated genes (2):
- rgra (retinal G protein coupled receptor a): implicated via orthology, IEA based on RGR (Hsa)
- rgrb (retinal G protein coupled receptor b): implicated via orthology, IEA based on RGR (Hsa)

Identifier: DOID:0110394
Synonyms: RP44
Parent terms: is a retinitis pigmentosa
